Organism: Mus musculus
Source: miEAA, miRTarBase mature

microRNAs (1):
mmu-miR-1892

microRNA set: Skiv2l
